# G protein-coupled receptor binding

Organism: Drosophila melanogaster
Source: Gene Ontology annotations
Aspect: molecular function
Evidence codes: IBA biological aspect of ancestor; IDA direct assay; IEA electronic annotation; IPI physical interaction; ISS sequence or structural similarity

Binding to a G protein-coupled receptor.

Genes annotated directly (12):
- Dh31 (Diuretic hormone 31): enables, IPI with Dh31-R PMID:15781884; IBA
- Dh44 (Diuretic hormone 44): enables, IPI with Dh44-R2, Dh44-R1 PMID:19749107
- Dup99B (Ductus ejaculatorius peptide 99B): enables, IPI with SPR PMID:20308537
- ETH (Ecdysis triggering hormone): enables, IPI with ETHR PMID:12586820
- fog (folded gastrulation): enables, IPI with mthl1 PMID:24222713
- Gprk1 (G protein-coupled receptor kinase 1): enables, IPI with ninaE PMID:15289614; IBA
- Ilp8 (Insulin-like peptide 8): enables, IPI with Lgr3 PMID:26429885
- Mip (Myoinhibiting peptide precursor): enables, IPI with SPR PMID:20308537
- NPF (neuropeptide F): enables, IPI with NPFR PMID:15626509
- Pburs (Partner of Bursicon): enables, IDA PMID:15703293; IEA
- SP (Sex Peptide): enables, IPI with SPR PMID:18066048; IPI with SPR PMID:20308537
- sun (stunted): enables, IPI with mth PMID:15133470

Genes annotated directly: enables, IBA (5):
RhoGEF2 Arr2 Arr1 krz CG32683

Genes annotated directly: enables, IEA (4):
- CG17760 (uncharacterized protein)
- CG30054 (uncharacterized protein)
- cta (concertina)
- Galphaq (G protein alpha subunit q)

Genes annotated directly: enables, ISS (5):
CG1889, CG17349, CG30281, CG10359, CG8642

Further genes annotated to more specific terms (26):
- AstA (Allatostatin A)
- ATP6AP2 (ATPase H+ transporting accessory protein 2)
- BBS1 (Bardet-Biedl syndrome 1)
- Burs (Bursicon)
- Capa (Capability)
- cos (costa)
- Crz (Corazonin)
- dsh (dishevelled)
- Dsk (Drosulfakinin)
- FMRFa (FMRFamide)
- fu (fused)
- homer (homer)
- Ms (Myosuppressin)
- orion (orion)
- Proc (Proctolin)
- ptc (patched)
- SIFa (SIFamide)
- sNPF (short neuropeptide F precursor)
- Vang (Van Gogh)
- wg (wingless)
- Wnt10 (Wnt oncogene analog 10)
- Wnt2 (Wnt oncogene analog 2)
- Wnt4 (Wnt oncogene analog 4)
- Wnt5 (Wnt oncogene analog 5)
- Wnt6 (Wnt oncogene analog 6)
- wntD (wnt inhibitor of Dorsal)

Identifier: GO:0001664
Synonyms: G protein coupled receptor binding; G-protein coupled receptor binding
Parent terms: is a signaling receptor binding
Child terms with annotated genes: frizzled binding (10); smoothened binding (4); G protein-coupled glutamate receptor binding (1); chemokine receptor binding (1); dopamine receptor binding (1); neuropeptide receptor binding (12)
